Organism: Homo sapiens
Source: SynGO

Annotated genes (1):
- FBXL20 (F-box and leucine rich repeat protein 20): PMID 17803915 (intacttissue, cultneuron, nonneuron, cellfree, confocal, patchclamp, wb, ip, knockout, overexpression, antibody)

Synaptic term: regulation of protein catabolic process at presynapse, modulating synaptic transmission
GO term: GO:0099575
